Organism: Pseudomonas aeruginosa PAO1
Source: Gene Ontology annotations
Aspect: molecular function
Evidence codes: IBA biological aspect of ancestor; IDA direct assay; IEA electronic annotation

Genes annotated directly (1):
- PA3047: enables, IDA PMID:25495032; IEA; IBA

Further genes annotated to more specific terms (11):
dacC, ftsI, mrcB, PA0732, PA1797, PA2854, PA3756, pbpA, pbpC, pbpG, ponA

GO term: serine-type carboxypeptidase activity
Catalysis of the hydrolysis of a single C-terminal amino acid residue from the C-terminus of a polypeptide chain by a catalytic mechanism that involves a catalytic triad consisting of a serine nucleophile that is activated by a proton relay involving an acidic residue (e.g. aspartate or glutamate) and a basic residue (usually histidine).
Identifier: GO:0004185
Synonyms: serine carboxypeptidase activity
Parent terms: is a carboxypeptidase activity; is a serine-type exopeptidase activity
Child terms with annotated genes: serine-type D-Ala-D-Ala carboxypeptidase activity (8); peptidoglycan L,D-transpeptidase activity (4)
